Transcription factor: UBP8 (ubiquitin-specific protease UBP8)
Species: Saccharomyces cerevisiae
Database: TFLink, small- and large-scale evidence

Targets (294):
CRR1, RPL11B, GIP3, AHA1, RPL22A, VPS8, PRE7, RPL31A, CLB1, RPS8A, MNL1, SCW10, RPS21B, HXT1, AGP1, NCE103, TEC1, SSA2, RPL9A, EFB1, CHS7, HAP4, RGI2, HTB1, HTA2,
RPS6B, RPL6B, RPL1B, GID8, KCC4, GIC2, FRE8, RPL19A, SDH7, RPL34A, RPL21A, RPS18B, TY2A-LR1, TEF1, SIT1, AAC1, RPL11A, FRE4, FRE6, MIT1, RPN4, RPL40A, RPS23A, ADP1, GAT2,
SRL1, RPL17A, DUR3, SPO20, YAP1, ZRT2, CYC8, TDH3, HEM12, RPL18B, RPL43A, RPS10B, ERG25, RPS19B, BAP2, RPL38, ERG6, RPL33B, RAD7, RPL24A, AMN1, TOS6, RSB1, RPS26B, CTH1,
ARN1, RPS1A, HSL7, HSP78, PHO84, RPS0B, RPL42B, PCL1, FRE3, RPL17B, PHM8, RPS27B, ADH1, HTB2, HHF1, HHT1, FRE7, AHP1, RPS6A, YML6, RPL41B, YAR1, HSC82, URA1, RPL35A,
RPS9B, MTC7, RPL18A, RPS17A, PUF2, NUP2, SER1, SLM4, ACO1, HTA1, BUD22, STP4, RPL36B, GNP1, ECM33, CLN2, IRC13, PDR5, RPS7A, NTC20, SSA1, MBF1, EFM1, RPS22B, RPL6A,
RPL23A, RPL41A, FKS1, LCB3, IZH1, DOT6, RPS9A, BAP3, SNQ2, HYP2, VHR1, ARB1, VMA6, RPL2A, GPC1, TAH11, GTS1, OCA5, OLE1, RPS10A, STI1, SFT1, MLP2, RPL37A, FRE5,
TDA3, RPS29A, TEM1, RBA50, RPS19A, BUD7, GCN4, FKS3, UBI4, SIT4, TOS4, ANP1, CLN1, CSI2, ECM12, SSC1, BTN2, AAC3, RPL34B, CWP2, RPS7B, DSE2, RPL2B, CIS3, HXT3,
FES1, LAC1, FET3, RPS14A, RPL16A, RPL30, REH1, IDH1, GDS1, RPS24A, SUR1, RPA34, ATO3, RPS1B, BBP1, AST2, RXT3, RPL5, HSH49, KTI11, GIR2, RPS15, RPL7A, CTS1, RPS3,
RPS8B, RPL8B, RPL20A, UTH1, CAP1, RPS4B, RPL33A, TRM13, RAD16, GLN1, RPS25B, FIT3, TY2B-LR1, ERG5, HSP104, SDS23, GTR1, NDL1, SPO24, TSA1, RPI1, FRE1, RPS27A, MRM2, RPL24B,
CUR1, LCB5, WSC4, PGK1, FUI1, RPL20B, LST8, TSR1, ATG27, MRS4, BSC5, PMP1, RPS24B, HSP82, ISU1, SLX8, SNA2, RPS11A, PKH1, PRE2, CKS1, SMT3, SIM1, DIP5, RPS11B,
RPL19B, MDH2, RIA1, CIT2, RPP2A, HXK2, RPL14A, FET4, ERG11, ENV9, RPS20, PRY1, PCL2, SIS1, MSB2, MRP13, ISA1, MNN4, RPL37B, RPS30B, AFT1, RPL27A, RPL31B, FYV12, RPS26A,
ZPR1, RPL42A, CLB2, HAP1, PLM2, MOT1, EFT1, CCC2, RPL13A, RPS5, MOT3, RPL23B, RPS29B, SRF1, RPS16B, HSP60, RTS3, PDR15, RPL9B
